Gene list: Clonazepam
Species: Homo sapiens
Database: Harmonizome dataset CTD Gene-Chemical Interactions
Description: 1,3-Dihydro-2H-1,4-benzodiazepin-2-one in which the hydrogens at positions 5 and 7 are substituted by 2-chlorophenyl and nitro groups, respectively. It is used in the treatment of all types of epilepsy and seizures, as well as myoclonus and associated abnormal movements, and panic disorders. However, its use can be limited by the development of tolerance and by sedation. (Chemical Entities of Biological Interest Ontology, CHEBI_3756)
Link: http://ctdbase.org/detail.go?type=chem&acc=D002998
Set type: chemical
Association: gene-chemical associations by manual literature curation
Measurement: association by literature curation

Genes (6):
BAX, BCL2, CXCL8, DCX, EPHX1, NR1I2
